Organism: Homo sapiens
Source: Enrichr library Orphanet Augmented 2021
Set type: genes associated with a disease
Resource: http://www.orphadata.org/

Genes (101):
A4GALT ADRM1 AKT1S1 ALDOA ATP5F1D B4GALT2 BAG3 BCAM BCAR1 BMP1 BOK CAPNS1 CASKIN2 CCDC124 CCND1 CD151 CDC42EP1 CDR2L CEP170B CHPF CLTB CNOT12 CRIP2 CYB5R3 DOCK6
DYNC2I2 EHD2 FAM234A FSTL3 GAS2L1 GIPC1 GLIS2 GNA11 GPAA1 GPC1 HCFC1R1 HRAS HSPB1 HSPB1P1 HSPB8 HSPG2 IL17RC ISOC2 KDELR1 KIF1C LAMA5 LAMB2 LMNA LZTS2 MAP3K6
MICALL2 MIF MRPL41 MYO1C NHERF2 NHSL3 NIBAN2 NOL3 NR2F6 P4HB PACSIN3 PAK4 PERM1 PHLDA2 PHLDA3 PHPT1 PKP3 POLR2L PPDPF PPIC PPP1R13L PPP1R16A PTMS RAB13 RAB1B
RHBDF1 RHOC RHOD RRAS RTL8A S100A13 S100A16 SDC4 SEMA3F SERPINH1 SHB SIX5 SLC2A4RG SMTN SORBS3 SPR TAX1BP3 TEAD3 TEAD4 TMEM54 TNFRSF12A TRIM47 TRIP10 TRIP6 ZNF205
ZNF358

Set: Autosomal dominant Charcot-Marie-Tooth disease type 2F ORPHA:99940
